methylcrotonoyl-CoA carboxylase complex
Mus musculus, Gene Ontology annotations

A protein complex capable of methylcrotonoyl-CoA carboxylase activity. In mammals, it is a mitochondrial complex comprising a dodecamer of 6 alpha and 6 beta subunits: MCCC-alpha has a covalently bound biotin essential for the ATP-dependent carboxylation; MCCC-beta possesses carboxyltransferase activity which presumably is essential for binding to 3-methylcrotonyl-CoA.

Identifier: GO:1905202
Parent terms: is a catalytic complex
Aspect: cellular component
Evidence codes: IBA biological aspect of ancestor; IEA electronic annotation; ISO sequence orthology; ISS sequence or structural similarity

Genes annotated directly (2):
- Mccc1 (methylcrotonoyl-Coenzyme A carboxylase 1 (alpha)): part of, ISO; ISS; IEA
- Mccc2 (methylcrotonoyl-Coenzyme A carboxylase 2 (beta)): part of, ISS; IBA; IEA; ISO
